PRR15
Homo sapiens, Harmonizome dataset Pathway Commons Protein-Protein Interactions

proline rich 15.  (NCBI Entrez Gene Database, 222171)

Link: http://www.ncbi.nlm.nih.gov/gene/222171
Set type: interacting protein
Association: protein-protein associations from low-throughput or high-throughput protein-protein interaction data
Measurement: association by data aggregation

Genes (93):
- AMMECR1L (AMMECR1 like)
- ANAPC15 (anaphase promoting complex subunit 15)
- APP (amyloid beta precursor protein)
- ASXL1 (ASXL transcriptional regulator 1)
- AURKA (aurora kinase A)
- C1orf35 (chromosome 1 open reading frame 35)
- C8orf33 (chromosome 8 open reading frame 33)
- CALU (calumenin)
- CCDC28A (coiled-coil domain containing 28A)
- CCNB3 (cyclin B3)
- CCNG1 (cyclin G1)
- CLIP4 (CAP-Gly domain containing linker protein family member 4)
- CNOT8 (CCR4-NOT transcription complex subunit 8)
- CSNK2A2 (casein kinase 2 alpha 2)
- CTTN (cortactin)
- CYREN (cell cycle regulator of NHEJ)
- DDX55 (DEAD-box helicase 55)
- DENND6B (DENN domain containing 6B)
- DEXI (Dexi homolog)
- DNAJC8 (DnaJ heat shock protein family (Hsp40) member C8)
- DRAP1 (DR1 associated protein 1)
- DUX3 (double homeobox 3)
- DYNC1I1 (dynein cytoplasmic 1 intermediate chain 1)
- EBAG9 (estrogen receptor binding site associated antigen 9)
- EHHADH (enoyl-CoA hydratase and 3-hydroxyacyl CoA dehydrogenase)
- EIF1AY (eukaryotic translation initiation factor 1A Y-linked)
- ELOF1 (elongation factor 1)
- EPB41L4A (erythrocyte membrane protein band 4.1 like 4A)
- FBXO25 (F-box protein 25)
- FGF12 (fibroblast growth factor 12)
- FOS (Fos proto-oncogene, AP-1 transcription factor subunit)
- GARIN6 (golgi associated RAB2 interactor family member 6)
- GCC1 (GRIP and coiled-coil domain containing 1)
- GLIPR2 (GLI pathogenesis related 2)
- HMGB2 (high mobility group box 2)
- HMGN3 (high mobility group nucleosomal binding domain 3)
- HRAS (HRas proto-oncogene, GTPase)
- HYCC2 (hyccin PI4KA lipid kinase complex subunit 2)
- IFRD2 (interferon related developmental regulator 2)
- INTS3 (integrator complex subunit 3)
- IPPK (inositol-pentakisphosphate 2-kinase)
- KANSL2 (KAT8 regulatory NSL complex subunit 2)
- KDM4D (lysine demethylase 4D)
- KLF3 (KLF transcription factor 3)
- MAP2 (microtubule associated protein 2)
- MAPKAPK3 (MAPK activated protein kinase 3)
- MAPKAPK5 (MAPK activated protein kinase 5)
- MSL3 (MSL complex subunit 3)
- NCBP3 (nuclear cap binding subunit 3)
- NOC2L (NOC2 like nucleolar associated transcriptional repressor)
- NOL7 (nucleolar protein 7)
- NOP16 (NOP16 nucleolar protein)
- NOPCHAP1 (NOP protein chaperone 1)
- NR4A1 (nuclear receptor subfamily 4 group A member 1)
- OTUD6B (OTU deubiquitinase 6B)
- PCLO (piccolo presynaptic cytomatrix protein)
- PDAP1 (PDGFA associated protein 1)
- PIN4 (peptidylprolyl cis/trans isomerase, NIMA-interacting 4)
- POLB (DNA polymerase beta)
- PPARG (peroxisome proliferator activated receptor gamma)
- PPP2R3B (protein phosphatase 2 regulatory subunit B''beta)
- PSMD4 (proteasome 26S subunit ubiquitin receptor, non-ATPase 4)
- RABEPK (Rab9 effector protein with kelch motifs)
- RAD51AP1 (RAD51 associated protein 1)
- RPL22 (ribosomal protein L22)
- RPL23A (ribosomal protein L23a)
- RPL29 (ribosomal protein L29)
- RPL30 (ribosomal protein L30)
- RPL39L (ribosomal protein L39 like)
- RPS28 (ribosomal protein S28)
- SART3 (spliceosome associated factor 3, U4/U6 recycling protein)
- SERTAD1 (SERTA domain containing 1)
- SLAIN2 (SLAIN family member 2)
- SPACA9 (sperm acrosome associated 9)
- SPANXN4 (SPANX family member N4)
- SPC24 (SPC24 component of NDC80 kinetochore complex)
- SPRR4 (small proline rich protein 4)
- SRP19 (signal recognition particle 19)
- SRSF5 (serine and arginine rich splicing factor 5)
- SRSF9 (serine and arginine rich splicing factor 9)
- SUPT16H (SPT16 homolog, facilitates chromatin remodeling subunit)
- TBC1D22B (TBC1 domain family member 22B)
- TERF1 (telomeric repeat binding factor 1)
- TMA7 (translation machinery associated 7 homolog)
- TMEM252 (transmembrane protein 252)
- TRIM44 (TRIM family member 44)
- TTLL7 (tubulin tyrosine ligase like 7)
- UBD (ubiquitin like modifier D)
- UBE2S (ubiquitin conjugating enzyme E2 S)
- VCY (variable charge Y-linked)
- VRK1 (VRK serine/threonine kinase 1)
- WDR5 (WD repeat domain 5)
- ZNF239 (zinc finger protein 239)
